Organism: Homo sapiens
Source: DSigDB
Evidence: PubChem bioassay activity

Targets (1):
- CYP2D6 (cytochrome P450 family 2 subfamily D member 6 (gene/pseudogene)): Potency 0.1259 uM

Compound: DIPHENIDOL
